Organism: Mus musculus
Source: miEAA, GO Annotations indirect mature

microRNAs (7):
- mmu-miR-124-3p
- mmu-miR-129-5p
- mmu-miR-344d-3p
- mmu-miR-344e-3p
- mmu-miR-3964
- mmu-miR-410-3p
- mmu-miR-590-3p

microRNA set: guanyl ribonucleotide binding (GO:0032561)
